# Ezrin/radixin/moesin like

Organism: Homo sapiens
Source: Harmonizome dataset InterPro Predicted Protein Domain Annotations
Set type: protein domain
Association: protein-protein domain associations by sequence similarity to domain signatures
Measurement: association by computational motif search

Genes (16):
- EPB41 (erythrocyte membrane protein band 4.1)
- EPB41L1 (erythrocyte membrane protein band 4.1 like 1)
- EPB41L2 (erythrocyte membrane protein band 4.1 like 2)
- EPB41L3 (erythrocyte membrane protein band 4.1 like 3)
- EPB41L4A (erythrocyte membrane protein band 4.1 like 4A)
- EPB41L4B (erythrocyte membrane protein band 4.1 like 4B)
- EPB41L5 (erythrocyte membrane protein band 4.1 like 5)
- EZR (ezrin)
- FARP1 (FERM, ARH/RhoGEF and pleckstrin domain protein 1)
- FARP2 (FERM, ARH/RhoGEF and pleckstrin domain protein 2)
- FRMD3 (FERM domain containing 3)
- FRMD5 (FERM domain containing 5)
- MSN (moesin)
- MYLIP (myosin regulatory light chain interacting protein)
- NF2 (NF2, moesin-ezrin-radixin like (MERLIN) tumor suppressor)
- RDX (radixin)

Link: https://www.ebi.ac.uk/interpro/entry/IPR000798
